Organism: Xenopus tropicalis
Source: Gene Ontology annotations
Aspect: molecular function
Evidence codes: IBA biological aspect of ancestor

Genes annotated directly (2):
- crabp1: enables, IBA
- crabp2: enables, IBA

GO term: retinoic acid binding
Binding to retinoic acid, 3,7-dimethyl-9-(2,6,-trimethyl-1-cyclohexen-1-yl)-2,4,6,8-nonatetraenoic acid.
Identifier: GO:0001972
Parent terms: is a retinoid binding; is a monocarboxylic acid binding
